# retinitis pigmentosa 32

Organism: Rattus norvegicus
Source: Alliance of Genome Resources disease annotations
Evidence codes: IEA electronic annotation

A retinitis pigmentosa that has material basis inhomozygous mutation in the CLCC1 gene on chromosome 1p13.

Associated genes (1):
- Clcc1 (chloride channel CLIC-like 1): implicated via orthology, IEA based on CLCC1 (Hsa)

Identifier: DOID:0110355
Synonyms: RP32
Parent terms: is a retinitis pigmentosa
